# regulation of excitatory synapse assembly

Organism: Homo sapiens
Source: Gene Ontology annotations
Aspect: biological process
Evidence codes: ISS sequence or structural similarity

Any process that modulates the frequency, rate or extent of excitatory synapse assembly.

Genes annotated directly (1):
- CLSTN3 (calsyntenin 3): involved in, ISS

Further genes annotated to more specific terms (23):
- ABI3 (ABI family member 3)
- CASKIN1 (CASK interacting protein 1)
- CBLN1 (cerebellin 1 precursor)
- CDKL5 (cyclin dependent kinase like 5)
- CRIPT (CXXC repeat containing interactor of PDZ3 domain)
- DLG4 (discs large MAGUK scaffold protein 4)
- GRID2 (glutamate ionotropic receptor delta type subunit 2)
- IL1RAP (interleukin 1 receptor accessory protein)
- IQSEC2 (IQ motif and Sec7 domain ArfGEF 2)
- LATS1 (large tumor suppressor kinase 1)
- LRFN1 (leucine rich repeat and fibronectin type III domain containing 1)
- LRFN4 (leucine rich repeat and fibronectin type III domain containing 4)
- LRRC4B (leucine rich repeat containing 4B)
- LRRC4C (leucine rich repeat containing 4C)
- LRRTM2 (leucine rich repeat transmembrane neuronal 2)
- PRICKLE1 (prickle planar cell polarity protein 1)
- PRICKLE2 (prickle planar cell polarity protein 2)
- PTK2B (protein tyrosine kinase 2 beta)
- PTPN13 (protein tyrosine phosphatase non-receptor type 13)
- PTPRS (protein tyrosine phosphatase receptor type S)
- SEMA4A (semaphorin 4A)
- VSTM5 (V-set and transmembrane domain containing 5)
- WNT7A (Wnt family member 7A)

Identifier: GO:1904889
Synonyms: regulation of excitatory synapse formation
Parent terms: is a regulation of synapse assembly
Regulates: regulates excitatory synapse assembly
Child terms with annotated genes: regulation of postsynaptic density assembly (16); negative regulation of excitatory synapse assembly (2); positive regulation of excitatory synapse assembly (6)
